# leukocyte cell-cell adhesion

Organism: Rattus norvegicus
Source: Gene Ontology annotations
Aspect: biological process
Evidence codes: IBA biological aspect of ancestor; IEA electronic annotation; IMP mutant phenotype; ISO sequence orthology; ISS sequence or structural similarity

The attachment of a leukocyte to another cell via adhesion molecules.

Genes annotated directly (15):
- Apoa4 (apolipoprotein A4): involved in, IEA; ISO
- Cd177 (CD177 molecule): involved in, IBA; ISO
- Icam1 (intercellular adhesion molecule 1): acts upstream of or within, ISO | involved in, IBA; ISO
- Icam2 (intercellular adhesion molecule 2): involved in, IBA; IEA; ISO
- Icam4 (intercellular adhesion molecule 4, Landsteiner-Wiener blood group): involved in, IBA; ISO
- Itga4 (integrin subunit alpha 4): acts upstream of or within, ISO | involved in, IEA; ISO
- Itgal (integrin subunit alpha L): acts upstream of or within, ISO | involved in, IEA; ISO
- Itgax (integrin subunit alpha X): involved in, IEA; ISO
- Itgb2 (integrin subunit beta 2): involved in, IMP PMID:11804664; IBA; IEA; ISO
- Lypd10l1 (Ly6/PLAUR domain containing 10 like 1): involved in, IBA
- Olr1 (oxidized low density lipoprotein receptor 1): involved in, IMP PMID:12538855; IBA
- Selp (selectin P): acts upstream of or within, ISO | involved in, ISO
- Syk (spleen associated tyrosine kinase): involved in, ISS; ISO
- Tcam1 (testicular cell adhesion molecule 1): involved in, IEA
- Vcam1 (vascular cell adhesion molecule 1): acts upstream of or within, ISO | involved in, IBA; IEA; ISO

Genes annotated directly: involved in, ISO (14):
Calca Ccl5 Cd209d Ezr F11r Fermt3 Itgb1 Msn Nt5e Pecam1 Rock1 Sele Tnip1 Umod

Genes annotated directly: acts upstream of or within, ISO (5):
Itga5, Cd24, Ptprc, L1cam, Itgam

Further genes annotated to more specific terms (30):
Add2, Bmp7, Ccr2, Cd44, Cd47, Cfh, Chst4, Cx3cr1, Ext1, Gcnt1, Golph3, Gpr35, Il1b, Itgb7, Jam2, Lep, Lrg1, Madcam1, Podxl2, Rac2, S100a8, S100a9, Sell, Selplg, Sema4d,
Slc39a8, Spn, Stk10, Thbs1, Tnf

Identifier: GO:0007159
Synonyms: leukocyte adhesion; leukocyte cell adhesion
Parent terms: is a cell-cell adhesion
Child terms with annotated genes: leukocyte adhesion to vascular endothelial cell (28); leukocyte aggregation (14); B cell adhesion (1)
